Organism: Homo sapiens
Source: MSigDB 2026.2.Hs, GO biological process

Members (66):
ANAPC15, APC, ATM, AURKB, AURKC, BECN1, BIRC5, BUB1, BUB1B, BUB3, CCNB1, CDC20, CDCA8, CDK1, CDK5RAP2, CENPF, DUSP1, DYNC1H1, DYNC1I1, DYNC1I2, DYNC1LI1, DYNLL1, DYNLL2, DYNLRB1, DYNLRB2,
DYNLT1, DYNLT3, FBXO5, GEN1, HASPIN, HNRNPU, IK, INCENP, KAT2B, KAT5, KLHL22, KNL1, KNTC1, LCMT1, MAD1L1, MAD2L1, MAD2L1BP, MAD2L2, NDC80, NUF2, NUMA1, PLK1, PRAP1, PRP4K, RAD21,
SIRT1, SKA1, SKA3, SPC24, SPC25, SPDL1, TEX14, TPR, TRIP13, TTK, USP44, XRCC3, ZNF207, ZW10, ZWILCH, ZWINT

Gene set: GOBP_REGULATION_OF_MITOTIC_SISTER_CHROMATID_SEGREGATION
regulation of mitotic sister chromatid segregation
Exact source: GO:0033047
